BPGM
Homo sapiens, miEAA, miRTarBase mature

microRNAs (5):
- hsa-miR-128-3p
- hsa-miR-148b-3p
- hsa-miR-122-5p
- hsa-miR-181a-5p
- hsa-miR-340-3p
